Organism: Homo sapiens
Source: Harmonizome dataset Pathway Commons Protein-Protein Interactions
Set type: interacting protein
Association: protein-protein associations from low-throughput or high-throughput protein-protein interaction data
Measurement: association by data aggregation

Genes (67):
- ALPP (alkaline phosphatase, placental)
- ARID1B (AT-rich interaction domain 1B)
- ASCC3 (activating signal cointegrator 1 complex subunit 3)
- ATXN2 (ataxin 2)
- ATXN2L (ataxin 2 like)
- BEND3 (BEN domain containing 3)
- CHD8 (chromodomain helicase DNA binding protein 8)
- CLK3 (CDC like kinase 3)
- CREB1 (cAMP responsive element binding protein 1)
- CREBBP (CREB binding lysine acetyltransferase)
- CRTC1 (CREB regulated transcription coactivator 1)
- CRTC2 (CREB regulated transcription coactivator 2)
- DDB2 (damage specific DNA binding protein 2)
- DHX30 (DExH-box helicase 30)
- E2F1 (E2F transcription factor 1)
- EMX2 (empty spiracles homeobox 2)
- ETS1 (ETS proto-oncogene 1, transcription factor)
- H2BC21 (H2B clustered histone 21)
- HELZ (helicase with zinc finger)
- HOXA10 (homeobox A10)
- HOXA11 (homeobox A11)
- HOXA13 (homeobox A13)
- HOXA2 (homeobox A2)
- HOXA5 (homeobox A5)
- HOXA7 (homeobox A7)
- HOXA9 (homeobox A9)
- HOXB1 (homeobox B1)
- HOXB13 (homeobox B13)
- HOXB4 (homeobox B4)
- HOXB8 (homeobox B8)
- HOXC11 (homeobox C11)
- HOXC13 (homeobox C13)
- HOXD10 (homeobox D10)
- HOXD11 (homeobox D11)
- HOXD12 (homeobox D12)
- HOXD13 (homeobox D13)
- HOXD4 (homeobox D4)
- HOXD9 (homeobox D9)
- LRPAP1 (LDL receptor related protein associated protein 1)
- MCAT (malonyl-CoA-acyl carrier protein transacylase)
- MYOD1 (myogenic differentiation 1)
- MYOG (myogenin)
- NCOR2 (nuclear receptor corepressor 2)
- NUFIP2 (nuclear FMR1 interacting protein 2)
- OGDH (oxoglutarate dehydrogenase)
- ONECUT1 (one cut homeobox 1)
- PBX1 (PBX homeobox 1)
- PBX2 (PBX homeobox 2)
- PBX3 (PBX homeobox 3)
- PBXIP1 (PBX homeobox interacting protein 1)
- PKNOX1 (PBX/knotted 1 homeobox 1)
- PML (PML nuclear body scaffold)
- RANGAP1 (Ran GTPase activating protein 1)
- RBM33 (RNA binding motif protein 33)
- RLF (RLF zinc finger)
- SART1 (spliceosome associated factor 1, recruiter of U4/U6.U5 tri-snRNP)
- STOM (stomatin)
- SUMO2 (small ubiquitin like modifier 2)
- SUMO3 (small ubiquitin like modifier 3)
- TCF3 (transcription factor 3)
- TLX1 (T cell leukemia homeobox 1)
- TLX2 (T cell leukemia homeobox 2)
- TLX3 (T cell leukemia homeobox 3)
- TRMT10B (tRNA methyltransferase 10B)
- TSLIG3A (tRNA splicing ligase complex subunit 3A)
- TSR1 (TSR1 ribosome maturation factor)
- ZNF106 (zinc finger protein 106)

Gene set: MEIS1
Meis homeobox 1. Homeobox genes, of which the most well-characterized category is represented by the HOX genes, play a crucial role in normal development. In addition, several homeoproteins are involved in neoplasia. This gene encodes a homeobox protein belonging to the TALE ('three amino acid loop extension') family of homeodomain-containing proteins. [provided by RefSeq, Jul 2008] (NCBI Entrez Gene Database, 4211)
Link: http://www.ncbi.nlm.nih.gov/gene/4211
